cation channel complex
Xenopus tropicalis, Gene Ontology annotations

An ion channel complex through which cations pass.

Identifier: GO:0034703
Parent terms: is a monoatomic ion channel complex
Child terms with annotated genes: intracellular cyclic nucleotide activated cation channel complex (6); calcium channel complex (29); potassium channel complex (62); sodium channel complex (25); proton-transporting ATP synthase complex (17)
Aspect: cellular component
Evidence codes: IBA biological aspect of ancestor

Genes annotated directly: part of, IBA (7):
- trpc1 (transient receptor potential cation channel, subfamily C, member 1)
- trpc2 (transient receptor potential cation channel subfamily C member 2)
- trpc3 (transient receptor potential cation channel, subfamily C, member 3)
- trpc4 (transient receptor potential cation channel, subfamily C, member 4)
- trpc5 (transient receptor potential cation channel, subfamily C, member 5)
- trpc6 (transient receptor potential cation channel, subfamily C, member 6)
- unc80 (unc-80 homolog, NALCN channel complex subunit)

Further genes annotated to more specific terms (128):
- abcb8 (ATP binding cassette subfamily B member 8)
- amigo1 (adhesion molecule with Ig-like domain 1)
- atp5f1a (ATP synthase F1 subunit alpha)
- atp5f1b (ATP synthase F1 subunit beta)
- atp5f1c (ATP synthase F1 subunit gamma)
- atp5f1d (ATP synthase F1 subunit delta)
- atp5f1e (ATP synthase F1 subunit epsilon)
- atp5mc2 (ATP synthase membrane subunit c locus 2)
- atp5mc3 (ATP synthase membrane subunit c locus 3)
- atp5me (ATP synthase membrane subunit e)
- atp5mf (ATP synthase membrane subunit f)
- atp5mg (ATP synthase membrane subunit g)
- atp5pd (ATP synthase peripheral stalk subunit d)
- atp5pf (ATP synthase peripheral stalk subunit F6)
- atp5po (ATP synthase peripheral stalk subunit OSCP)
- ATP6 (ATP synthase F0 subunit 6)
- cachd1 (cache domain containing 1)
- cacna1a (calcium channel, voltage-dependent, P/Q type, alpha 1A subunit)
- cacna1b (calcium voltage-gated channel subunit alpha1 B)
- cacna1c (calcium channel, voltage-dependent, L type, alpha 1C subunit)
- cacna1e (calcium channel, voltage-dependent, R type, alpha 1E subunit)
- cacna1f (calcium channel, voltage-dependent, L type, alpha 1F subunit)
- cacna1g (calcium channel, voltage-dependent, T type, alpha 1G subunit)
- cacna1h (calcium channel, voltage-dependent, T type, alpha 1H subunit)
- cacna1i (calcium channel, voltage-dependent, T type, alpha 1I subunit)
- cacna1s (calcium channel, voltage-dependent, L type, alpha 1S subunit)
- cacna2d1 (calcium channel, voltage-dependent, alpha 2/delta subunit 1)
- cacna2d2 (calcium voltage-gated channel auxiliary subunit alpha2delta 2)
- cacna2d3 (calcium channel, voltage-dependent, alpha 2/delta subunit 3)
- cacna2d4 (calcium channel, voltage-dependent, alpha 2/delta subunit 4)
- cacnb1 (calcium channel, voltage-dependent, beta 1 subunit)
- cacnb2 (calcium channel, voltage-dependent, beta 2 subunit)
- cacnb3 (calcium channel, voltage-dependent, beta 3 subunit)
- cacnb4 (calcium channel, voltage-dependent, beta 4 subunit)
- cacng1 (calcium channel, voltage-dependent, gamma subunit 1)
- cacng2 (calcium channel, voltage-dependent, gamma subunit 2)
- cacng4 (calcium channel, voltage-dependent, gamma subunit 4)
- cacng6 (calcium channel, voltage-dependent, gamma subunit 6)
- cnga1 (cyclic nucleotide gated channel alpha 1)
- cnga2 (cyclic nucleotide gated channel alpha 2)
- cnga3 (cyclic nucleotide gated channel alpha 3)
- cnga4 (cyclic nucleotide gated channel alpha 4)
- cngb1 (cyclic nucleotide gated channel beta 1)
- cngb3 (cyclic nucleotide gated channel beta 3)
- dpp10 (dipeptidyl-peptidase 10 (inactive))
- dpp6 (dipeptidyl-peptidase 6)
- dvl1 (dishevelled segment polarity protein 1)
- grik1 (glutamate receptor, ionotropic, kainate 1)
- grik2 (glutamate receptor, ionotropic, kainate 2)
- grik3 (glutamate receptor, ionotropic, kainate 3)
- grik4 (glutamate receptor, ionotropic, kainate 4)
- grik5 (glutamate receptor, ionotropic, kainate 5)
- hcn1 (hyperpolarization activated cyclic nucleotide gated potassium channel 1)
- hcn2 (hyperpolarization activated cyclic nucleotide gated potassium channel 2)
- hcn4 (hyperpolarization activated cyclic nucleotide gated potassium channel 4)
- kcna1 (potassium channel, voltage gated shaker related subfamily A, member 1)
- kcna10 (potassium channel, voltage gated shaker related subfamily A, member 10)
- kcna2 (potassium channel, voltage gated shaker related subfamily A, member 2)
- kcna3 (potassium channel, voltage gated shaker related subfamily A, member 3)
- kcna4 (potassium voltage-gated channel subfamily A member 4)
- kcna5 (potassium channel, voltage gated shaker related subfamily A, member 5)
- kcna6 (potassium channel, voltage gated shaker related subfamily A, member 6)
- kcna7 (potassium channel, voltage gated shaker related subfamily A, member 7)
- kcnab1 (potassium channel, voltage gated subfamily A regulatory beta subunit 1)
- kcnab2 (potassium channel, voltage gated subfamily A regulatory beta subunit 2)
- kcnab3 (potassium channel, voltage gated subfamily A regulatory beta subunit 3)
- kcnb1 (potassium channel, voltage gated Shab related subfamily B, member 1)
- kcnb2 (potassium channel, voltage gated Shab related subfamily B, member 2)
- kcnc1 (potassium channel, voltage gated Shaw related subfamily C, member 1)
- kcnc2 (potassium channel, voltage gated Shaw related subfamily C, member 2)
- kcnc4 (potassium channel, voltage gated Shaw related subfamily C, member 4)
- kcnd1 (potassium channel, voltage gated Shal related subfamily D, member 1)
- kcnd2 (potassium channel, voltage gated Shal related subfamily D, member 2)
- kcnd3 (potassium channel, voltage gated Shal related subfamily D, member 3)
- kcne1 (potassium channel, voltage gated subfamily E regulatory beta subunit 1)
- kcnf1 (potassium channel, voltage gated modifier subfamily F, member 1)
- kcng1 (potassium channel, voltage gated modifier subfamily G, member 1)
- kcng2 (potassium channel, voltage gated modifier subfamily G, member 2)
- kcng3 (potassium channel, voltage gated modifier subfamily G, member 3)
- kcng4 (potassium channel, voltage gated modifier subfamily G, member 4)
- kcnh1 (potassium voltage-gated channel subfamily H member 1)
- kcnh5 (potassium voltage-gated channel subfamily H member 5)
- kcnip1 (Kv channel interacting protein 1)
- kcnip2 (Kv channel interacting protein 2)
- kcnip3 (potassium voltage-gated channel interacting protein 3)
- kcnip4 (Kv channel interacting protein 4)
- kcnmb1 (potassium channel subfamily M regulatory beta subunit 1)
- kcnmb2 (potassium channel subfamily M regulatory beta subunit 2)
- kcnmb3 (potassium channel subfamily M regulatory beta subunit 3)
- kcnmb4 (potassium channel subfamily M regulatory beta subunit 4)
- kcnq1 (potassium channel, voltage gated KQT-like subfamily Q, member 1)
- kcnq2 (potassium channel, voltage gated KQT-like subfamily Q, member 2)
- kcnq3 (potassium voltage-gated channel subfamily Q member 3)
- kcnq4 (potassium channel, voltage gated KQT-like subfamily Q, member 4)
- kcnq5 (potassium channel, voltage gated KQT-like subfamily Q, member 5)
- kcns1 (potassium voltage-gated channel, modifier subfamily S, member 1)
- kcns2 (potassium voltage-gated channel modifier subfamily S member 2)
- kcns3 (potassium voltage-gated channel, modifier subfamily S, member 3)
- kcnv1 (potassium channel, voltage gated modifier subfamily V, member 1)
- kcnv2 (potassium channel, voltage gated modifier subfamily V, member 2)
- LOC100492908 (potassium voltage-gated channel subfamily KQT member 1)
- LOC100493708 (inactive dipeptidyl peptidase 10-like)
- LOC100494007 (potassium voltage-gated channel subfamily V member 2)
- LOC100496654 (uncharacterized LOC100496654)
- LOC100497714 (potassium voltage-gated channel subfamily C member 1)
- lrrc52 (leucine rich repeat containing 52)
- mcu (mitochondrial calcium uniporter)
- mcub (mitochondrial calcium uniporter dominant negative beta subunit)
- micu1 (mitochondrial calcium uptake 1)
- micu2 (mitochondrial calcium uptake 2)
- micu3 (mitochondrial calcium uptake family member 3)
- mt-atp6
- mtnap1 (mitochondrial nuclei associated protein 1)
- scn1a (sodium channel, voltage gated, type I alpha subunit)
- scn1b (sodium channel, voltage gated, type I beta subunit)
- scn2a (sodium channel, voltage gated, type II alpha subunit)
- scn2b (sodium voltage-gated channel beta subunit 2)
- scn3a (sodium channel, voltage gated, type III alpha subunit)
- scn3b (sodium channel, voltage gated, type III beta subunit)
- scn4a (sodium channel, voltage gated, type IV alpha subunit)
- scn4b (sodium voltage-gated channel beta subunit 4)
- scn5a (sodium channel, voltage gated, type V alpha subunit)
- scn8a (sodium channel, voltage gated, type VIII alpha subunit)
- scnn1a (sodium channel, non voltage gated 1 alpha subunit)
- scnn1b (sodium channel, non voltage gated 1 beta subunit)
- scnn1g (sodium channel, non voltage gated 1 gamma subunit)
- smdt1 (single-pass membrane protein with aspartate-rich tail 1)
- stac3 (SH3 and cysteine rich domain 3)
